# 19286929-SuppTable2j

Organism: Homo sapiens
Source: Harmonizome dataset GeneSigDB Published Gene Signatures
Set type: PubMedID
Association: gene-PubMedID associations by PubMedID of publication reporting gene signature
Measurement: association by data aggregation

Genes (13):
PRKRA, IRGM, IFIT2, IFI16, CD244, GVINP1, CD72, CLEC2D, IL1RAPL2, IFI44, IFI35, LY6E, IFNGR2

Study: PMID:19286929
Link: http://genesigdb.org/genesigdb/signaturedetail.jsp?signatureId=19286929-SuppTable2j
